# cardiofaciocutaneous syndrome 2

Organism: Caenorhabditis elegans
Source: Alliance of Genome Resources disease annotations
Evidence codes: IEA electronic annotation

A cardiofaciocutaneous syndrome that has material basis in heterozygous mutation in the KRAS gene on chromosome 12p12.1.

Associated genes (1):
- let-60 (Ras protein let-60): implicated via orthology, IEA based on KRAS (Hsa)

Identifier: DOID:0111461
Synonyms: CFC2
Parent terms: is a autosomal dominant disease; is a cardiofaciocutaneous syndrome
